# Hemolytic anemia due to pyrimidine 5' nucleotidase deficiency ORPHA:35120

Organism: Homo sapiens
Source: Enrichr library Orphanet Augmented 2021
Set type: genes associated with a disease
Resource: http://www.orphadata.org/

Genes (101):
ABHD13, ABHD3, ABI1, ACTR3, AFTPH, ANKRD49, ARPC3, ATG3, ATP5F1E, B2M, BAZ1A, BNIP2, C1D, C3orf38, C4orf33, CAPZA1, CAPZA2, CCDC126, CD58, CDC42SE2, CDKN2AIP, CGRRF1, CHMP5, CKLF, CMTM6,
COMMD8, DAPP1, DCK, DIMT1, DRAM2, DUSP11, EAF2, EAPP, ELF1, FGFR1OP2, GCH1, GTF2B, HELQ, ING3, LSM1, LSM6, MAT2B, MAX, MBD4, MCUB, MED4, METTL4, MIER1, MOB1A, MYL12A,
NCK1, NEDD1, NMI, NT5C3A, NXT2, OSER1, PAIP2, PDCD10, PLEKHF2, PPP1R2, PPP2R3C, PPP6C, PSME1, PYROXD1, RAMAC, RAP1B, RGS10, RIOK3, RMC1, RNF138, RNFT1, RP2, RPIA, SCLT1, SFT2D1,
SHOC2, SLU7, SNAP23, SNX6, STXBP3, SYF2, TANK, TDP2, TENT2, THAP1, TMEM50A, TMEM70, TNFAIP8, TTC32, UBE2B, UBE2D1, UBE2F, USP15, VAMP7, VCF1, VPS29, WASHC3, ZCCHC10, ZFAND6, ZMYM5,
ZNF267
